urothelium of ureter
Mus musculus, Alliance of Genome Resources curated wild-type expression

Identifier: EMAPA:28089
Parent terms: is a urothelium; part of ureter
Child terms with annotated genes: superficial cell layer of ureter (13); intermediate cell layer of ureter (8); basal cell layer of ureter (14)
Aspect: anatomical structure

Genes expressed here (142):
- Niban1 (niban apoptosis regulator 1): (TS23, RNA in situ)
- Zbtb7a (zinc finger and BTB domain containing 7a): (TS27, RNA in situ)
- Edaradd (EDAR associated via death domain): (TS23, RNA in situ)
- Ube4b (ubiquitination factor E4B): (TS26, RNA in situ)
- Upk3b (uroplakin 3B): (TS22, RNA in situ) PMID:25389758; (TS28, RNA in situ) PMID:25389758; 2 more
- Trp63 (transformation related protein 63): (TS24, immunohistochemistry) PMID:35648290; (TS22, immunohistochemistry) PMID:35648290; 4 more
- Ppm1l (protein phosphatase 1 (formerly 2C)-like): (TS26, RNA in situ)
- Tbx2 (T-box 2): (TS21, RNA in situ) PMID:30478225; (TS22, RNA in situ) PMID:30478225; 6 more
- Rxra (retinoid X receptor alpha): (TS26, RNA in situ) PMID:29093497; (TS24, RNA in situ) PMID:29093497; 1 more
- Ehf (ets homologous factor): (TS23, RNA in situ)
- Agtr2 (angiotensin II receptor, type 2): (TS25, RNA in situ) PMID:10024874
- Zfp87 (zinc finger protein 87): (TS26, RNA in situ)
- Rxrg (retinoid X receptor gamma): (TS22, RNA in situ) PMID:29093497
- Gata3 (GATA binding protein 3): (TS23, RNA in situ)
- Mdm2 (MDM2 proto-oncogene): (TS22, immunohistochemistry) PMID:21420949
- Ttr (transthyretin): (TS26, RNA in situ)
- Plekha1 (pleckstrin homology domain containing A1): (TS26, RNA in situ)
- Tpi1 (triosephosphate isomerase 1): (TS26, RNA in situ)
- Etv1 (ets variant 1): (TS23, RNA in situ) PMID:9285689
- Hapln1 (hyaluronan and proteoglycan link protein 1): (TS23, RNA in situ)
- Foxa1 (forkhead box A1): (TS23, RNA in situ)
- Prss8 (serine protease 8 (prostasin)): (TS26, RNA in situ)
- Tgfbi (transforming growth factor, beta induced): (TS21, RNA in situ)
- Lsr (lipolysis stimulated lipoprotein receptor): (TS27, RNA in situ)
- Lama1 (laminin, alpha 1): (TS22, immunohistochemistry) PMID:7790379
- Sort1 (sortilin 1): (TS26, RNA in situ)
- Ano1 (anoctamin 1, calcium activated chloride channel): (TS23, RNA in situ)
- Bmp3 (bone morphogenetic protein 3): (TS21, RNA in situ) PMID:9056639
- Postn (periostin, osteoblast specific factor): (TS23, immunohistochemistry) PMID:21855915
- Fosl2 (fos-like antigen 2): (TS21, RNA in situ) PMID:7700631; (TS27, RNA in situ) PMID:7700631; 2 more
- Jag2 (jagged 2): (TS22, RNA in situ) PMID:35103284
- Notch3 (notch 3): (TS24, immunohistochemistry) PMID:35103284; (TS22, immunohistochemistry) PMID:35103284; 4 more
- Gsn (gelsolin): (TS28, immunohistochemistry) PMID:9819354; (TS26, RNA in situ)
- Krt8 (keratin 8): (TS26, RNA in situ); (TS24, immunohistochemistry); 7 more
- Rbm47 (RNA binding motif protein 47): (TS26, RNA in situ)
- Tbc1d8 (TBC1 domain family, member 8): (TS26, RNA in situ)
- Scnn1g (sodium channel, nonvoltage-gated 1 gamma): (TS26, RNA in situ)
- Slc25a3 (solute carrier family 25 (mitochondrial carrier, phosphate carrier), member 3): (TS26, RNA in situ)
- Jag1 (jagged 1): (TS22, immunohistochemistry) PMID:35103284; (TS22, RNA in situ) PMID:35103284; 3 more
- Gm2a (GM2 ganglioside activator protein): (TS26, RNA in situ)
- Hes5 (hes family bHLH transcription factor 5): (TS26, RNA in situ) PMID:35103284; (TS24, RNA in situ) PMID:35103284; 1 more
- Slc16a7 (solute carrier family 16 (monocarboxylic acid transporters), member 7): (TS26, RNA in situ)
- Krt5 (keratin 5): (TS24, immunohistochemistry) PMID:35648290
- Fras1 (Fraser extracellular matrix complex subunit 1): (TS22, RNA in situ) PMID:17240369
- Mboat1 (membrane bound O-acyltransferase domain containing 1): (TS26, RNA in situ)
- Casp4 (caspase 4, apoptosis-related cysteine peptidase): (TS23, RNA in situ)
- Igsf5 (immunoglobulin superfamily, member 5): (TS26, RNA in situ)
- Mif (macrophage migration inhibitory factor (glycosylation-inhibiting factor)): (TS26, RNA in situ)
- Wnt7b (WNT family member 7B): (TS23, RNA in situ)
- Dag1 (dystroglycan 1): (TS26, RNA in situ) PMID:7790379; (TS22, RNA in situ) PMID:7790379; 1 more
- Ctnnb1 (catenin beta 1): (TS28, RNA in situ)
- Cldn8 (claudin 8): (TS23, RNA in situ); (TS26, RNA in situ)
- Smad1 (SMAD family member 1): (TS23, RNA in situ) PMID:9566949
- Aard (alanine and arginine rich domain containing protein): (TS23, RNA in situ); (TS28, RNA in situ)
- Adamts5 (ADAM metallopeptidase with thrombospondin type 1 motif 5): (TS23, RNA in situ)
- Itga8 (integrin alpha 8): (TS21, immunohistochemistry) PMID:9054500
- Ap1m2 (adaptor protein complex AP-1, mu 2 subunit): (TS26, RNA in situ)
- Spry2 (sprouty RTK signaling antagonist 2): (TS22, RNA in situ) PMID:35020897; (TS26, RNA in situ) PMID:35020897; 1 more
- Clu (clusterin): (TS22, RNA in situ) PMID:8354695
- Capg (capping actin protein, gelsolin like): (TS23, RNA in situ)
- Adgrg6 (adhesion G protein-coupled receptor G6): (TS28, knock-in reporter) PMID:31215653
- Pparg (peroxisome proliferator activated receptor gamma): (TS22, immunohistochemistry) PMID:40167323; (TS27, RNA in situ) PMID:40167323; 9 more
- Nrarp (Notch-regulated ankyrin repeat protein): (TS24, RNA in situ) PMID:35103284; (TS26, RNA in situ) PMID:35103284
- Lig1 (ligase I, DNA, ATP-dependent): (TS26, RNA in situ)
- Spry1 (sprouty RTK signaling antagonist 1): (TS26, RNA in situ) PMID:35020897; (TS24, RNA in situ) PMID:35020897; 1 more
- Adgrg1 (adhesion G protein-coupled receptor G1): (TS26, RNA in situ)
- Tnfrsf12a (tumor necrosis factor receptor superfamily, member 12a): (TS25, immunohistochemistry) PMID:36004645
- Ldha (lactate dehydrogenase A): (TS26, RNA in situ)
- Npnt (nephronectin): (TS24, RNA in situ) PMID:11546798
- Ptpn13 (protein tyrosine phosphatase, non-receptor type 13): (TS24, RNA in situ) PMID:8749712
- Upk1b (uroplakin 1B): (TS28, immunohistochemistry) PMID:25389758; (TS23, RNA in situ); 3 more
- Arnt (aryl hydrocarbon receptor nuclear translocator): (TS24, immunohistochemistry) PMID:8589438
- Mfap4 (microfibrillar-associated protein 4): (TS23, RNA in situ)
- Shh (sonic hedgehog signaling molecule): (TS22, RNA in situ) PMID:12399320
- Elavl1 (ELAV like RNA binding protein 1): (TS23, RNA in situ)
- Notch2 (notch 2): (TS22, immunohistochemistry) PMID:35103284; (TS24, immunohistochemistry) PMID:35103284; 1 more
- Wnt4 (WNT family member 4): (TS23, RNA in situ); (TS23, RNA in situ) PMID:18618131
- M6pr (mannose-6-phosphate receptor, cation dependent): (TS25, RNA in situ) PMID:1319896
- Hes2 (hes family bHLH transcription factor 2): (TS26, RNA in situ) PMID:35103284; (TS24, RNA in situ) PMID:35103284; 1 more
- Wnt9b (WNT family member 9B): (TS23, RNA in situ) PMID:21963425; (TS27, RNA in situ) PMID:21963425; 1 more
- Cd2ap (CD2-associated protein): (TS28, immunohistochemistry) PMID:18177421; (TS26, RNA in situ); 1 more
- Hes1 (hes family bHLH transcription factor 1): (TS26, RNA in situ) PMID:35103284; (TS22, RNA in situ) PMID:35103284; 1 more
- Got2 (glutamatic-oxaloacetic transaminase 2, mitochondrial): (TS26, RNA in situ)
- Id1 (inhibitor of DNA binding 1, HLH protein): (TS23, RNA in situ)
- Lix1 (limb and CNS expressed 1): (TS23, RNA in situ)
- Mgst1 (microsomal glutathione S-transferase 1): (TS26, RNA in situ)
- Atp1b1 (ATPase, Na+/K+ transporting, beta 1 polypeptide): (TS23, RNA in situ)
- Elf3 (E74-like factor 3): (TS23, RNA in situ)
- Stc1 (stanniocalcin 1): (TS25, immunohistochemistry) PMID:11146507
- Gstm2 (glutathione S-transferase, mu 2): (TS26, RNA in situ)
- Col4a5 (collagen, type IV, alpha 5): (TS23, RNA in situ)
- Fgfr2 (fibroblast growth factor receptor 2): (TS22, RNA in situ) PMID:35020897; (TS24, RNA in situ) PMID:35020897
- Rian (RNA imprinted and accumulated in nucleus): (TS23, RNA in situ) PMID:21855964
- Upk3a (uroplakin 3A): (TS28, RNA in situ) PMID:25389758; (TS28, immunohistochemistry) PMID:25968320; 6 more
- Cd24a (CD24a antigen): (TS23, RNA in situ)
- Uri1 (URI1, prefoldin-like chaperone): (TS23, immunohistochemistry) PMID:9878255
- Adh1 (alcohol dehydrogenase 1 (class I)): (TS24, RNA in situ) PMID:8892527
- Pid1 (phosphotyrosine interaction domain containing 1): (TS21, RNA in situ)
- Etv4 (ets variant 4): (TS23, RNA in situ) PMID:9285689
- Etv5 (ets variant 5): (TS23, RNA in situ) PMID:9285689
- Baz2a (bromodomain adjacent to zinc finger domain, 2A): (TS23, RNA in situ)
- Snai2 (snail family zinc finger 2): (TS23, RNA in situ)
- Tbx3 (T-box 3): (TS21, RNA in situ) PMID:30478225; (TS26, immunohistochemistry) PMID:30478225; 6 more
- Mt1 (metallothionein 1): (TS26, RNA in situ)
- Tes (testin LIM domain protein): (TS23, RNA in situ)
- Fgfr1 (fibroblast growth factor receptor 1): (TS24, RNA in situ) PMID:35020897; (TS22, RNA in situ) PMID:35020897
- Notch1 (notch 1): (TS26, immunohistochemistry) PMID:35103284; (TS24, RNA in situ) PMID:35103284; 2 more
- Ttc36 (tetratricopeptide repeat domain 36): (TS23, RNA in situ)
- Crim1 (cysteine rich transmembrane BMP regulator 1): (TS23, knock-in reporter) PMID:17106887
- Lrp2 (low density lipoprotein receptor-related protein 2): (TS22, immunohistochemistry)
- Dstyk (dual serine/threonine and tyrosine protein kinase): (TS28, immunohistochemistry) PMID:23862974
- Cdh1 (cadherin 1): (TS26, immunohistochemistry) PMID:36004645; (TS21, immunohistochemistry) PMID:25968320; 2 more
- Npy (neuropeptide Y): (TS21, RNA in situ)
- Gclc (glutamate-cysteine ligase, catalytic subunit): (TS26, RNA in situ)
- Prkci (protein kinase C, iota): (TS27, immunohistochemistry) PMID:27542690
- Calb1 (calbindin 1): (TS27, immunohistochemistry) PMID:21963425; (TS23, immunohistochemistry) PMID:21963425; 2 more
- Pla2g2f (phospholipase A2, group IIF): (TS28, RNA in situ); (TS26, RNA in situ)
- Eral1 (Era like 12S mitochondrial rRNA chaperone 1): (TS23, RNA in situ)
- Rbpj (recombination signal binding protein for immunoglobulin kappa J region): (TS26, immunohistochemistry) PMID:35103284; (TS24, immunohistochemistry) PMID:35103284; 4 more
- Bmp7 (bone morphogenetic protein 7): (TS21, RNA in situ) PMID:9056639
- Rpe65 (retinal pigment epithelium 65): (TS26, immunohistochemistry) PMID:29596840
- Mdk (midkine): (TS22, immunohistochemistry) PMID:7867507
- Maz (MYC-associated zinc finger protein (purine-binding transcription factor)): (TS24, RNA in situ) PMID:29432158; (TS22, RNA in situ) PMID:29432158
- Kcnk1 (potassium channel, subfamily K, member 1): (TS26, RNA in situ)
- Cgref1 (cell growth regulator with EF hand domain 1): (TS23, RNA in situ)
- Pax2 (paired box 2): (TS23, immunohistochemistry) PMID:9054500
- Sdc1 (syndecan 1): (TS22, immunohistochemistry) PMID:7867507
- Met (met proto-oncogene, receptor tyrosine kinase): (TS22, RNA in situ) PMID:8408200; (TS22, RNA in situ) PMID:7822413
- Cyp1b1 (cytochrome P450, family 1, subfamily b, polypeptide 1): (TS23, RNA in situ)
- Psap (prosaposin): (TS28, RNA in situ) PMID:7992842
- Itgb5 (integrin beta 5): (TS24, RNA in situ) PMID:8821033; (TS21, RNA in situ) PMID:11936189
- Gulp1 (GULP, engulfment adaptor PTB domain containing 1): (TS21, RNA in situ)
- Itln1 (intelectin 1 (galactofuranose binding)): (TS28, immunohistochemistry) PMID:15222482
- Rxrb (retinoid X receptor beta): (TS22, RNA in situ) PMID:29093497
- Gsta4 (glutathione S-transferase, alpha 4): (TS26, RNA in situ)
- Krt18 (keratin 18): (TS23, immunohistochemistry) PMID:29449449; (TS27, immunohistochemistry) PMID:29449449
- Etl4 (enhancer trap locus 4): (TS23, RNA in situ) PMID:26678520
- Gata2 (GATA binding protein 2): (TS22, immunohistochemistry) PMID:30916783; (TS26, immunohistochemistry) PMID:30916783; 5 more
- Zfp7 (zinc finger protein 7): (TS26, RNA in situ)
- Ptn (pleiotrophin): (TS22, immunohistochemistry) PMID:7867507
- Ctnna1 (catenin alpha 1): (TS26, RNA in situ)
- Id2 (inhibitor of DNA binding 2): (TS23, RNA in situ)

Further genes annotated to more specific terms (7):
- Col18a1 (collagen, type XVIII, alpha 1)
- Ezr (ezrin)
- Kpna2 (karyopherin subunit alpha 2)
- Med1 (mediator complex subunit 1)
- Mki67 (antigen identified by monoclonal antibody Ki 67)
- S100a1 (S100 calcium binding protein A1)
- Tjp1 (tight junction protein 1)
